Organism: Danio rerio
Source: FishEnrichr library GO Biological Process 2018
Set type: genes annotated to a Gene Ontology biological process

Genes (19):
s1pr2, srgap2, aldh1l1, arhgap4b, prox1a, srgap3, arpin, cxcl12a, si:ch211-215c18, srgap1a, srgap1b, lmln, llgl2, si:dkeyp-69c1, arhgap4a, wnt11, sulf1, thy1, churc1

Set: negative regulation of cell migration (GO:0030336)
